Organism: Homo sapiens
Source: miEAA, GO Annotations indirect mature

microRNAs (241):
hsa-let-7b-5p hsa-let-7f-5p hsa-miR-1-3p hsa-miR-100-5p hsa-miR-106a-3p hsa-miR-106a-5p hsa-miR-106b-5p hsa-miR-1183 hsa-miR-122-5p hsa-miR-1225-3p hsa-miR-1228-5p hsa-miR-1233-3p hsa-miR-124-3p hsa-miR-1247-3p hsa-miR-1248 hsa-miR-1251-5p hsa-miR-125a-3p hsa-miR-1277-5p hsa-miR-129-5p hsa-miR-130a-3p hsa-miR-130b-3p hsa-miR-1323 hsa-miR-1324 hsa-miR-139-3p hsa-miR-141-3p
hsa-miR-142-3p hsa-miR-147a hsa-miR-15b-5p hsa-miR-16-5p hsa-miR-17-5p hsa-miR-1827 hsa-miR-183-5p hsa-miR-184 hsa-miR-185-5p hsa-miR-186-5p hsa-miR-1915-3p hsa-miR-1915-5p hsa-miR-19a-3p hsa-miR-19b-3p hsa-miR-200a-3p hsa-miR-200c-3p hsa-miR-203b-3p hsa-miR-208a-5p hsa-miR-208b-5p hsa-miR-20a-5p hsa-miR-20b-5p hsa-miR-21-5p hsa-miR-2110 hsa-miR-2115-3p hsa-miR-218-2-3p
hsa-miR-218-5p hsa-miR-219a-2-3p hsa-miR-219b-3p hsa-miR-221-3p hsa-miR-2276-5p hsa-miR-23a-3p hsa-miR-24-3p hsa-miR-26b-5p hsa-miR-27a-3p hsa-miR-29b-1-5p hsa-miR-301a-3p hsa-miR-301b-3p hsa-miR-302a-3p hsa-miR-302b-3p hsa-miR-302c-3p hsa-miR-302d-3p hsa-miR-302e hsa-miR-30a-5p hsa-miR-30e-5p hsa-miR-31-3p hsa-miR-31-5p hsa-miR-3120-5p hsa-miR-3135b hsa-miR-3150a-3p hsa-miR-3191-3p
hsa-miR-320e hsa-miR-324-3p hsa-miR-324-5p hsa-miR-331-3p hsa-miR-335-5p hsa-miR-342-5p hsa-miR-3609 hsa-miR-361-5p hsa-miR-3652 hsa-miR-3664-5p hsa-miR-3666 hsa-miR-372-3p hsa-miR-373-3p hsa-miR-376a-3p hsa-miR-378a-5p hsa-miR-383-5p hsa-miR-3927-5p hsa-miR-3929 hsa-miR-3934-5p hsa-miR-3940-3p hsa-miR-4252 hsa-miR-4271 hsa-miR-4279 hsa-miR-4295 hsa-miR-4430
hsa-miR-4433a-3p hsa-miR-4477b hsa-miR-4478 hsa-miR-450a-2-3p hsa-miR-451b hsa-miR-4522 hsa-miR-4528 hsa-miR-454-3p hsa-miR-454-5p hsa-miR-455-3p hsa-miR-4635 hsa-miR-4639-3p hsa-miR-4642 hsa-miR-4649-3p hsa-miR-4659a-3p hsa-miR-4659b-3p hsa-miR-4671-3p hsa-miR-4680-5p hsa-miR-4683 hsa-miR-4693-5p hsa-miR-4722-5p hsa-miR-4725-3p hsa-miR-4726-3p hsa-miR-4768-3p hsa-miR-4793-3p
hsa-miR-4796-3p hsa-miR-484 hsa-miR-485-5p hsa-miR-490-3p hsa-miR-502-5p hsa-miR-504-3p hsa-miR-508-5p hsa-miR-5088-3p hsa-miR-512-3p hsa-miR-517-5p hsa-miR-518d-5p hsa-miR-518e-5p hsa-miR-518f-5p hsa-miR-5197-5p hsa-miR-519a-5p hsa-miR-519b-5p hsa-miR-519c-5p hsa-miR-519d-3p hsa-miR-520a-3p hsa-miR-520b-3p hsa-miR-520c-3p hsa-miR-520c-5p hsa-miR-520d-3p hsa-miR-520e-3p hsa-miR-520g-5p
hsa-miR-522-5p hsa-miR-523-5p hsa-miR-526a-5p hsa-miR-526b-3p hsa-miR-526b-5p hsa-miR-541-3p hsa-miR-541-5p hsa-miR-542-3p hsa-miR-548a-3p hsa-miR-548ah-5p hsa-miR-548ar-3p hsa-miR-548as-3p hsa-miR-548az-3p hsa-miR-548e-3p hsa-miR-548f-3p hsa-miR-5589-3p hsa-miR-5683 hsa-miR-5692a hsa-miR-570-3p hsa-miR-572 hsa-miR-584-5p hsa-miR-590-3p hsa-miR-593-5p hsa-miR-6134 hsa-miR-615-3p
hsa-miR-623 hsa-miR-642a-3p hsa-miR-642a-5p hsa-miR-642b-3p hsa-miR-6499-3p hsa-miR-6505-5p hsa-miR-651-3p hsa-miR-6510-3p hsa-miR-6512-3p hsa-miR-6513-3p hsa-miR-6516-5p hsa-miR-654-5p hsa-miR-661 hsa-miR-665 hsa-miR-6716-5p hsa-miR-6720-5p hsa-miR-6742-3p hsa-miR-6746-5p hsa-miR-6763-5p hsa-miR-6764-5p hsa-miR-6771-3p hsa-miR-6776-5p hsa-miR-6780b-5p hsa-miR-6790-3p hsa-miR-6793-3p
hsa-miR-6808-5p hsa-miR-6810-5p hsa-miR-6818-5p hsa-miR-6821-3p hsa-miR-6840-3p hsa-miR-6841-3p hsa-miR-6845-3p hsa-miR-6849-3p hsa-miR-6857-5p hsa-miR-6875-3p hsa-miR-6881-3p hsa-miR-6884-5p hsa-miR-6887-3p hsa-miR-6888-3p hsa-miR-6888-5p hsa-miR-6892-3p hsa-miR-6893-5p hsa-miR-7-5p hsa-miR-7158-3p hsa-miR-7160-5p hsa-miR-7162-3p hsa-miR-744-5p hsa-miR-758-5p hsa-miR-764 hsa-miR-766-3p
hsa-miR-767-5p hsa-miR-7703 hsa-miR-7850-5p hsa-miR-7854-3p hsa-miR-7856-5p hsa-miR-7977 hsa-miR-8485 hsa-miR-877-3p hsa-miR-877-5p hsa-miR-92a-2-5p hsa-miR-92a-3p hsa-miR-92b-5p hsa-miR-93-5p hsa-miR-933 hsa-miR-940 hsa-miR-96-5p

microRNA set: protein localization to chromosome, telomeric region (GO:0070198)
